# primary immunodeficiency disease

Organism: Danio rerio
Source: Alliance of Genome Resources disease annotations
Further genes annotated only to more specific terms: 1218
Evidence codes: IEA electronic annotation

An immune system disease that results when one or more essential parts of the immune system is missing or not working properly at birth due to a genetic mutation.

Associated genes (34):
- card9 (caspase recruitment domain family, member 9): implicated via orthology, IEA based on CARD9 (Hsa)
- casp8 (caspase 8, apoptosis-related cysteine peptidase): implicated via orthology, IEA based on CASP8 (Hsa)
- cd209 (CD209 molecule): implicated via orthology, IEA based on CD209 (Hsa)
- cd4-1 (CD4-1 molecule): implicated via orthology, IEA based on CD4 (Hsa)
- dock11 (dedicator of cytokinesis 11): implicated via orthology, IEA based on DOCK11 (Hsa)
- dpp9 (dipeptidyl peptidase 9): implicated via orthology, IEA based on DPP9 (Hsa)
- dsg2.1 (desmoglein 2, tandem duplicate 1): implicated via orthology, IEA based on DSG1 (Hsa)
- dsg2l (desmoglein 2 like): implicated via orthology, IEA based on DSG1 (Hsa)
- fcho1 (FCH and mu domain containing endocytic adaptor 1): implicated via orthology, IEA based on FCHO1 (Hsa)
- foxn1 (forkhead box N1): implicated via orthology, IEA based on FOXN1 (Hsa)
- il2rga (interleukin 2 receptor subunit gamma a): implicated via orthology, IEA based on Il2rg (Rno)
- il2rgb (interleukin 2 receptor subunit gamma b): implicated via orthology, IEA based on Il2rg (Rno)
- irak1 (interleukin 1 receptor associated kinase 1): implicated via orthology, IEA based on IRAK1 (Hsa)
- irak4 (interleukin 1 receptor associated kinase 4): implicated via orthology, IEA based on IRAK4 (Hsa)
- jak1 (Janus kinase 1): implicated via orthology, IEA based on JAK1 (Hsa)
- jak3 (Janus kinase 3 (a protein tyrosine kinase, leukocyte)): implicated via orthology, IEA based on JAK3 (Hsa)
- lamtor2 (late endosomal/lysosomal adaptor, MAPK and MTOR activator 2): implicated via orthology, IEA based on LAMTOR2 (Hsa)
- lig1 (DNA ligase 1): implicated via orthology, IEA based on LIG1 (Hsa)
- magt1 (magnesium transporter 1): implicated via orthology, IEA based on Magt1 (Mmu)
- mpeg1.1 (macrophage expressed 1, tandem duplicate 1): implicated via orthology, IEA based on MPEG1 (Hsa)
- mpeg1.2 (macrophage expressed 1, tandem duplicate 2): implicated via orthology, IEA based on MPEG1 (Hsa)
- mpeg1.3 (macrophage expressed 1, tandem duplicate 3): implicated via orthology, IEA based on MPEG1 (Hsa)
- myd88 (MYD88 innate immune signal transduction adaptor): implicated via orthology, IEA based on MYD88 (Hsa)
- pole (polymerase (DNA directed), epsilon): implicated via orthology, IEA based on POLE (Hsa)
- prim1 (DNA primase subunit 1): implicated via orthology, IEA based on PRIM1 (Hsa)
- rag1 (recombination activating 1): implicated via orthology, IEA based on Rag1 (Rno)
- rpsa (ribosomal protein SA): implicated via orthology, IEA based on RPSA (Hsa)
- tet2 (tet methylcytosine dioxygenase 2): implicated via orthology, IEA based on TET2 (Hsa)
- tlr1 (toll-like receptor 1): implicated via orthology, IEA based on Tl (Dme)
- tlr18 (toll-like receptor 18): implicated via orthology, IEA based on Tl (Dme)
- tlr3 (toll-like receptor 3): implicated via orthology, IEA based on TLR3 (Hsa)
- tlr4ba (toll-like receptor 4b, duplicate a): implicated via orthology, IEA based on Tl (Dme)
- tpp2 (tripeptidyl peptidase 2): implicated via orthology, IEA based on TPP2 (Hsa)
- zgc:174904 (zgc:174904): implicated via orthology, IEA based on CD209 (Hsa)

Identifier: DOID:612
Synonyms: antibody deficiency syndrome; antibody deficiency syndromes; hypoimmunity; immune deficiency disorder; immunodeficiency syndrome; immunological deficiency syndrome
Parent terms: is a syndrome; is a immune system disease
Child terms with annotated genes: autoinflammatory disease (192); immunodeficiency 113 (2); Schimke immuno-osseous dysplasia (1); lymphoproliferative syndrome (519); Griscelli syndrome (6); immunodeficiency 80 (1); immunodeficiency 81 (2); immunodeficiency 82 (1); immunodeficiency 85 (1); immunodeficiency 88 (1); immunodeficiency 89 (1); immunodeficiency 90 (1); immunodeficiency 91 (1); immunodeficiency 92 (1); immunodeficiency 93 (1); immunodeficiency 95 (1); immunodeficiency 96 (1); immunodeficiency 101 (1); immunodeficiency 106 (1); immunodeficiency 107 (2); immunodeficiency 108 (1); immunodeficiency 109 (2); immunodeficiency 114 (1); immunodeficiency 118 (1); immunodeficiency 127 (2); immunodeficiency 133 (1); immunodeficiency 132B (1); immunodeficiency 132A (1); immunodeficiency 131 (3); autoinflammation, antibody deficiency, and immune dysregulation syndrome (2); immunodeficiency, developmental delay, and hypohomocysteinemia (2); sideroblastic anemia with B-cell immunodeficiency, periodic fevers, and developmental delay (1); NK cell deficiency (1); T cell and NK cell immunodeficiency (10); polymyositis (63); ectodermal dysplasia and immune deficiency (3); autoimmune interstitial lung, joint, and kidney disease (1); immunodeficiency-centromeric instability-facial anomalies syndrome (7); Fanconi-like syndrome (2); Riddle syndrome (1); immunodeficiency 38 (1); immunodeficiency 42 (3); immunodeficiency 31B (2); immunodeficiency 31A (2); immunodeficiency 31C (2); immunodeficiency 21 (2); immunodeficiency 29 (2); immunodeficiency 57 (1); immunodeficiency 27A (1); immunodeficiency 27B (1); combined immunodeficiency (87); dendritic cell deficiency (1); immunodeficiency 39 (1); immunodeficiency 44 (1); immunodeficiency 65 (1); immunodeficiency 43 (2); immunodeficiency 35 (1); immunodeficiency 45 (2); immunodeficiency 28 (1); immunodeficiency 51 (1)
